nucleobase-containing compound kinase activity
Candida dubliniensis CD36, Gene Ontology annotations

Catalysis of the transfer of a phosphate group, usually from ATP or GTP, to a nucleobase, nucleoside, nucleotide or polynucleotide substrate.

Identifier: GO:0019205
Parent terms: is a kinase activity
Child terms with annotated genes: nucleoside monophosphate kinase activity (1); polynucleotide 5'-hydroxyl-kinase activity (1)
Aspect: molecular function
Evidence codes: IEA electronic annotation

Genes annotated directly (3):
- CD36_70270 (adenylate kinase): enables, IEA
- ADK1 (adenylate kinase): enables, IEA
- URA6 (bifunctional uridylate/adenylate kinase): enables, IEA

Further genes annotated to more specific terms (1):
CD36_83820
